GO0051604 protein maturation
Homo sapiens, miEAA, miRWalk GO mature

microRNAs (13):
hsa-miR-1-3p, hsa-miR-124-3p, hsa-miR-125b-5p, hsa-miR-16-5p, hsa-miR-197-3p, hsa-miR-214-3p, hsa-miR-26b-5p, hsa-miR-30a-5p, hsa-miR-324-5p, hsa-miR-331-3p, hsa-miR-484, hsa-miR-744-5p, hsa-miR-935
